Organism: Homo sapiens
Source: MSigDB 2026.2.Hs, Human Phenotype Ontology

Members (12):
AP4B1 AP4E1 AP4M1 AP4S1 DPYD FERRY3 NONO POLA1 RLIM RPS6KC1 SETD2 TAF4

Set: HP_EXCESSIVE_SHYNESS
Excessive shyness. Atypically high degree of awkwardness or apprehension experienced when approaching or being approached by others. []
Exact source: HP:0100962
